# Cavernous Malformations of CNS and Retina

Organism: Homo sapiens
Source: Rat Genome Database disease ontology annotations
Evidence codes: IAGP association of genotype and phenotype

Genes annotated directly (1):
- KRIT1 (KRIT1 ankyrin repeat containing): IAGP from ClinVar

Identifier: DOID:9008078
Parent terms: is a Central Nervous System Vascular Malformations
